# CCT196969

Organism: Homo sapiens
Source: Probes & Drugs

Targets (4):
- BRAF (B-Raf proto-oncogene, serine/threonine kinase): inhibitor; biochemical pActivity 7.0; cellular pActivity 8.3
- LCK (LCK proto-oncogene, Src family tyrosine kinase): inhibitor; biochemical pActivity 7.7
- RAF1 (Raf-1 proto-oncogene, serine/threonine kinase): inhibitor; biochemical pActivity 8.0
- SRC (SRC proto-oncogene, non-receptor tyrosine kinase): inhibitor; biochemical pActivity 7.52
